Organism: Mus musculus
Source: Gene Ontology annotations
Aspect: biological process
Further genes annotated only to more specific terms: 743
Evidence codes: IDA direct assay; IEA electronic annotation; IMP mutant phenotype; ISO sequence orthology; ISS sequence or structural similarity

Genes annotated directly (16):
- Add2 (adducin 2): involved in, ISO
- Chrna7 (cholinergic receptor, nicotinic, alpha polypeptide 7): acts upstream of or within, IMP (occurs in CNS neuron (sensu Vertebrata); occurs in hippocampus) PMID:10800961; IMP (occurs in CNS neuron (sensu Vertebrata); occurs in hippocampus) PMID:9364063 | involved in, IEA
- Clcn3 (chloride channel, voltage-sensitive 3): involved in, ISO
- Gabrb1 (gamma-aminobutyric acid type A receptor subunit beta 1): involved in, IEA; ISS; ISO
- Glra1 (glycine receptor, alpha 1 subunit): involved in, IEA; ISS; ISO
- Glrb (glycine receptor, beta subunit): involved in, IEA; ISO; ISS PMID:8717357
- Kcnn2 (potassium intermediate/small conductance calcium-activated channel, subfamily N, member 2): acts upstream of or within, IDA PMID:18624921
- Lasp1 (LIM and SH3 protein 1): involved in, ISS; ISO
- P2rx1 (purinergic receptor P2X, ligand-gated ion channel, 1): acts upstream of or within, IMP (occurs in smooth muscle cell; occurs in muscle of ductus deferens) PMID:10638758; ISO | involved in, IEA
- P2rx3 (purinergic receptor P2X, ligand-gated ion channel, 3): acts upstream of or within, IMP (occurs in neuron; occurs in dorsal root ganglion) PMID:11069181; IMP (occurs in neuron; occurs in vagal nerve trunk) PMID:11069181 | involved in, IEA
- Pllp (plasma membrane proteolipid): involved in, ISO
- Slc12a5 (solute carrier family 12, member 5): involved in, IEA; ISS; ISO
- Slc12a6 (solute carrier family 12, member 6): involved in, IEA; ISO
- Slc4a5 (solute carrier family 4, sodium bicarbonate cotransporter, member 5): acts upstream of or within, IMP PMID:21705333
- Tspo (translocator protein): involved in, ISO; IEA
- Wnk1 (WNK lysine deficient protein kinase 1): involved in, IDA PMID:12671053

Genes annotated directly: involved in, IEA (182):
Cacna1a, Cacna1b, Cacna1c, Cacna1d, Cacna1e, Cacna1f, Cacna1g, Cacna1h, Cacna1i, Cacna1s, Catsper1, Catsper2, Catsper3, Catsper4, Cftr, Chrna1, Chrna10, Chrna2, Chrna3, Chrna4, Chrna5, Chrna6, Chrna9, Chrnb1, Chrnb2,
Chrnb3, Chrnb4, Chrnd, Chrne, Chrng, Cnga1, Cnga2, Cnga3, Cnga4, Cngb3, Fxyd1, Fxyd2, Gabra1, Gabra2, Gabra3, Gabra4, Gabra5, Gabra6, Gabrb2, Gabrb3, Gabrd, Gabre, Gabrg1, Gabrg2, Gabrg3,
Gabrp, Gabrq, Gabrr1, Gabrr2, Gabrr3, Glra2, Glra3, Glra4, Gria1, Gria2, Gria3, Gria4, Grid1, Grid2, Grik1, Grik2, Grik3, Grik4, Grik5, Grin1, Grin2a, Grin2b, Grin2c, Grin2d, Grin3a,
Grin3b, Hcn1, Hcn2, Hcn3, Hcn4, Htr3a, Htr3b, Hvcn1, Itpr1, Itpr2, Itpr3, Kcna1, Kcna10, Kcna2, Kcna3, Kcna4, Kcna5, Kcna6, Kcna7, Kcnb1, Kcnb2, Kcnc1, Kcnc2, Kcnc3, Kcnc4,
Kcnd1, Kcnd2, Kcnd3, Kcne1, Kcne2, Kcne3, Kcne4, Kcne5, Kcnf1, Kcng1, Kcng2, Kcng3, Kcng4, Kcnh1, Kcnh2, Kcnh3, Kcnh4, Kcnh5, Kcnh6, Kcnh7, Kcnh8, Kcnma1, Kcnq1, Kcnq2, Kcnq3,
Kcnq4, Kcnq5, Kcns1, Kcns2, Kcns3, Kcnu1, Kcnv1, Kcnv2, Nalcn, P2rx2, P2rx4, P2rx5, P2rx6, P2rx7, Ryr1, Ryr2, Ryr3, Scn10a, Scn11a, Scn1a, Scn2a, Scn3a, Scn4a, Scn5a, Scn7a,
Scn8a, Scn9a, Sfxn1, Sfxn2, Sfxn3, Sfxn4, Sfxn5, Slc12a1, Slc12a2, Slc12a3, Slc12a4, Slc12a7, Slc12a8, Slc12a9, Slc9c1, Tmem266, Tpcn1, Tpcn2, Tpte, Trpa1, Trpc4, Trpc5, Trpm1, Trpm2, Trpm3,
Trpm4, Trpv1, Trpv2, Trpv3, Trpv4, Trpv5, Trpv6

GO term: monoatomic ion transport
The directed movement of a monoatomic ion into, out of or within a cell, or between cells, by means of some agent such as a transporter or pore. Monatomic ions (also called simple ions) are ions consisting of exactly one atom.
Identifier: GO:0006811
Parent terms: is a transport
Child terms with annotated genes: monoatomic cation transport (795); monoatomic anion transport (168); monoatomic ion transmembrane transport (819)
